Organism: Homo sapiens
Source: DSigDB
Evidence: PubChem bioassay activity

Targets (1):
- SENP8 (SUMO peptidase family member, NEDD8 specific)

Compound: Linalool
